# PMC8519939-41525 2021 248 MOESM5 ESM.xlsx-ERBB2 UP V1 DN-Ensemble Gene ID ERBB2

Organism: Homo sapiens
Source: Enrichr library Rummagene kinases
Set type: gene sets mined from supplementary tables of open-access papers
Resource: https://rummagene.com/

Genes (199):
AASDHPPT, ABLIM1, ACTR6, ADAM9, ADD3, AGL, ALG13, AMIGO2, ANKRD12, ANXA3, AOPEP, ARHGAP29, ARMCX1, ARMCX5, ASCL1, ASS1, ATF1, ATP8B1, ATR, BCL2, BMERB1, BRWD1, BST2, BTG3, C2CD5,
CALB2, CASP6, CAV1, CBR4, CCDC59, CCN5, CEBPZ, CENPE, CETN3, CHD1, CLIC3, COL9A3, CPOX, CUL5, CYP26B1, DBF4, DCPH1, DDX60, DEPDC1, DLC1, DNAJB14, DTL, ECT2, EGR3, EHBP1,
EIF2S3, EIF2S3B, EMC2, ERI2, FAM216A, FASTKD1, FBXO5, FHL2, FKTN, FLNB, FOLR1, GFRA1, GNL2, GOLGA4, GPER1, GREB1, GULP1, HAUS3, HERC6, HIRA, HS2ST1, HSPA13, HSPA4L, HSPB8, IAPP,
ICE1, ID2, IFI27, IFI27L1, IFI27L2, IFI44, IFI44L, IFIH1, IFIT1, IFIT1B, IFT57, IGF1R, INPP5F, IRF7, IRS1, ITPRID2, JAK2, KANK1, KCTD3, KIF5C, KLF10, KRR1, LAMB1, LIN7C, LPGAT1,
LRIG1, LTN1, MAD2L1, MAP4K3, MARCHF7, MATN2, MBNL2, MED17, MGP, MPDZ, MRPL19, MSH2, MSMB, MTCL1, MTERF3, MTIF2, MYB, MYBL1, NAA15, NCAPG, NMRK1, NOC3L, NOL8, NPEPPS, NPY1R,
NRCAM, NRIP1, OAS1, OAS2, PAK1IP1, PDZK1, PDZK1P1, PEG10, PLA2G12A, PLK4, PMAIP1, POLI, PRELID3B, PRKAR2B, PRMT3, PSPH, PTBP2, PUS1, RAB31, RAD51AP1, RAD54B, RALGAPA1, RANBP6, RASGRP1, RBBP8,
RECQL, RHOBTB3, RIF1, RIGI, RMC1, RMI1, RPAP3, RPRD1A, RRN3, RRN3P2, RRP15, RTCA, SLC26A2, SLC6A14, SLC7A2, SMAD7, SMARCA5, SMC3, SS18, SSB, STIL, TAF1D, TAF2, TFPI2, TIAM1,
TM4SF1, TMED5, TOPBP1, TTC39A, TTK, TVP23B, TVP23C, TVP23C-CDRT4, UBA6, USP16, WDR43, WIPF1, XK, ZBTB10, ZBTB11, ZCCHC2, ZNF107, ZNF208, ZNF267, ZNF493, ZNF600, ZNF729, ZNF91, ZNF99

Study: PMC8519939
